Organism: Xenopus tropicalis
Source: Alliance of Genome Resources disease annotations
Evidence codes: IEA electronic annotation

Associated genes (1):
- trac (T cell receptor alpha constant): implicated via orthology, IEA based on TRAC (Hsa)

Disease: immunodeficiency 7
A T cell deficiency characterized by decreased or absent CD3+ T cells with TCR-alpha/beta expression, immune dysregulation, recurrent infections, and failure to thrive that has material basis in homozygous or compound heterozygous mutation in the TRAC gene on chromosome 14q11.2.
Identifier: DOID:0111977
Synonyms: IMD7; immunodeficiency 7, TCR-alpha/beta deficient; T-Cell Receptor-Alpha/Beta Deficiency; TCR-alpha/beta deficiency; TCR-alpha-beta-positive T-cell deficiency
Parent terms: is a autosomal recessive disease; is a T cell deficiency; is a leukocyte disease
